Organism: Homo sapiens
Source: Human Phenotype Ontology gene annotations

Genes with this phenotype in their diseases (5):
- DOT1L (DOT1 like histone lysine methyltransferase): Nil-Deshwar neurodevelopmental syndrome (OMIM:621265, 1/4)
- ESRP1 (epithelial splicing regulatory protein 1): hearing loss, autosomal recessive 109 (OMIM:618013, 2/2)
- FGFR2 (fibroblast growth factor receptor 2): Apert syndrome (ORPHA:87, frequent)
- GREB1L (GREB1 like retinoic acid receptor coactivator): hearing loss, autosomal dominant 80 (OMIM:619274, 2/2)
- ZSCAN10 (zinc finger and SCAN domain containing 10): otofacial neurodevelopmental syndrome (OMIM:620910, 2/2)

Further genes annotated to more specific terms (24):
SOS1, RRAS, RASA2, BRAF, SOS2, SIX1, PTPN11, CHD7, RIT1, KMT2D, LZTR1, KRAS, EYA1, SIX5, SPRED2, NRAS, CBL, RRAS2, SOX10, FOXP2, KDM6A, MRAS, RAF1, SEMA3E

Phenotype: Abnormal semicircular canal morphology
An abnormality of the morphology of the semicircular canal.
Identifier: HP:0011380
Synonyms: Morphological abnormality of the semicircular canal
Parent terms: is a Abnormal morphology of the vestibule of the inner ear
Child terms with annotated genes: Aplasia of the semicircular canal (19); Hypoplasia of the semicircular canal (4); Abnormal lateral semicircular canal morphology (3)
